Gene group: Succinate-coa ligase (gdp/gtp) complex (SUCLGC)
Species: Drosophila melanogaster
Database: FlyBase gene groups
Identifier: FBgg0002011

Members (2):
- Scsalpha1 (Succinyl-coenzyme A synthetase alpha subunit 1)
- ScsbetaG (Succinyl-coenzyme A synthetase beta subunit, GDP-forming)
